Disease: hereditary spastic paraplegia 39
Species: Rattus norvegicus
Database: Rat Genome Database disease ontology annotations
Description: A hereditary spastic paraplegia that has material basis in mutation in the PNPLA6 gene on chromosome 19p13.
Identifier: DOID:0110790
Synonyms: autosomal recessive spastic paraplegia 39; autosomal recessive spastic paraplegia type 39; NTEMND; NTE-related motor neuron disorder; spastic paraplegia 39; spastic paraplegia due to neuropathy target esterase mutation
Parent terms: is a autosomal recessive disease; is a hereditary spastic paraplegia
Evidence codes: ISO sequence orthology

Genes annotated directly (1):
- Pnpla6 (patatin like domain 6, lysophospholipase): ISO from CTD; ISO from OMIM; ISO from ClinVar PMID:16199547
